# 19489030-SuppTable5

Organism: Homo sapiens
Source: Harmonizome dataset GeneSigDB Published Gene Signatures
Set type: PubMedID
Association: gene-PubMedID associations by PubMedID of publication reporting gene signature
Measurement: association by data aggregation

Genes (35):
AKR1C1 AKR1C2 ASPH BIRC5 CCNB1 CDKN3 DDIT4 FTH1 FTL GCLC GLS GTSE1 HDLBP HSP90B1 IFITM1 JDP2 KIF20A KIF23 MAP2 NQO1 PDIA6 PPIF PTGR1 RACGAP1 RBMX
RPL22L1 SCRT2 SKA2 SLC7A11 SQSTM1 TFRC TOP2A TRIM16 TXNRD1 VIM

Study: PMID:19489030
Link: http://genesigdb.org/genesigdb/signaturedetail.jsp?signatureId=19489030-SuppTable5
